Gene set: mthfr
Organism: Homo sapiens
Source: Harmonizome dataset GeneRIF Biological Term Annotations
Set type: biological term
Association: gene-biological term associations from literature-supported statements describing functions of genes
Measurement: association by literature curation
methylenetetrahydrofolate reductase (NAD(P)H). The protein encoded by this gene catalyzes the conversion of 5,10-methylenetetrahydrofolate to 5-methyltetrahydrofolate, a co-substrate for homocysteine remethylation to methionine. Genetic variation in this gene influences susceptibility to occlusive vascular disease, neural tube defects, colon cancer and acute leukemia, and mutations in this gene are associated with methylenetetrahydrofolate reductase deficiency.[provided by RefSeq, Oct 2009] (NCBI Entrez Gene Database, 4524)

Genes (95):
ABCB1, ABCG2, ACE, ADH1B, ADRA2A, AGTR1, ALDH2, ALOX5AP, AMH, APOA5, APOE, ATIC, BDNF, BRCA1, CBS, CCL2, CDA, CDKN2A, CHDH, CLOCK, COMT, CPB2, CSK, CTCFL, CYBA,
CYP17A1, CYP2E1, DAZL, DECR1, DHFR, DPYD, DRD3, ERCC1, ERCC5, ERN1, F13A1, F2, F5, FGF5, FGFR4, FHIT, FTO, G6PD, GSTM1, GSTO1, GSTP1, GSTT1, H19, HFE, ICAM1,
IGF2, IL4, IL6, IRF6, ITGB3, ITPA, JUN, LDLR, LOXL1, LTA, MAOA, MGMT, MIR149, MLH1, MPO, MTHFD1, MTHFR, MTR, MTRR, NAT2, NOS3, NOTCH3, NQO1, NQO2, PEMT,
PON1, RASSF1, RFC1, SERPINE1, SHMT1, SLC19A1, SLC19A2, SLC22A12, SLC6A4, SNRPN, STK39, TCN1, TCN2, TGFA, TGFB3, TH, TP53, TPMT, TYMS, VDR
